CEFACLOR ANHYDROUS
Homo sapiens, Harmonizome dataset DGIdb Drug Targets 2026

Link: https://dgidb.org/results?searchType=drug&searchTerms=CEFACLOR ANHYDROUS
Set type: drug
Association: protein-drug associations by data aggregation and curation
Measurement: association by data aggregation

Genes (17):
LIMD1, HLA-DRB5, TPSAB1, SLC22A8, ABCC3, ABCC4, CTDSP1, IL1B, ABCC2, HLA-DRB1, GLS, PLK1, BAZ2B, MAPT, KDM4A, VDR, EHMT2
